Gene list: GOBP_CYTOSOLIC_RIBOSOME_ASSEMBLY
Species: Homo sapiens
Database: MSigDB 2026.2.Hs, GO biological process
Description: cytosolic ribosome assembly
Exact source: GO:0042256

Members (9):
- ABT1 (activator of basal transcription 1)
- C1QBP (complement C1q binding protein)
- DDX3X (DEAD-box helicase 3 X-linked)
- EFL1 (elongation factor like GTPase 1)
- EIF6 (eukaryotic translation initiation factor 6)
- PRKDC (protein kinase, DNA-activated, catalytic subunit)
- SBDS (SBDS ribosome maturation factor)
- XRCC5 (X-ray repair cross complementing 5)
- ZNF574 (zinc finger protein 574)
